# psoriasis

Organism: Danio rerio
Source: Alliance of Genome Resources disease annotations
Evidence codes: IEA electronic annotation; TAS traceable author statement

A skin disease that is characterized by patches of thick red skin and silvery scales.

Associated genes (134):
- adrb2a (adrenoceptor beta 2, surface a): implicated via orthology, IEA based on ADRB2 (Hsa) | marker via orthology, IEA based on ADRB2 (Hsa)
- adrb2b (adrenoceptor beta 2, surface b): marker via orthology, IEA based on ADRB2 (Hsa) | implicated via orthology, IEA based on ADRB2 (Hsa)
- alox12 (arachidonate 12-lipoxygenase): marker via orthology, IEA based on ALOX12 (Hsa)
- anxa1a (annexin A1a): marker via orthology, IEA based on ANXA1 (Hsa)
- anxa1b (annexin A1b): marker via orthology, IEA based on ANXA1 (Hsa)
- anxa1c (annexin A1c): marker via orthology, IEA based on ANXA1 (Hsa)
- anxa1d (annexin A1d): marker via orthology, IEA based on ANXA1 (Hsa)
- apcs (amyloid P component, serum): marker via orthology, IEA based on CRP (Hsa)
- apoea (apolipoprotein Ea): implicated via orthology, IEA based on APOE (Hsa)
- apoeb (apolipoprotein Eb): implicated via orthology, IEA based on APOE (Hsa)
- arpc4 (actin related protein 2/3 complex, subunit 4): implicated via orthology, IEA based on Arpc4 (Mmu)
- arpc4l (actin related protein 2/3 complex, subunit 4, like): implicated via orthology, IEA based on Arpc4 (Mmu)
- bfb (complement component bfb): implicated via orthology, IEA based on CFB (Hsa)
- cadm2a (cell adhesion molecule 2a): implicated via orthology, IEA based on CADM2 (Hsa)
- cadm2b (cell adhesion molecule 2b): implicated via orthology, IEA based on CADM2 (Hsa)
- cast (calpastatin): implicated via orthology, IEA based on CAST (Hsa)
- cat (catalase): marker via orthology, IEA based on CAT (Hsa)
- cav1 (caveolin 1): marker via orthology, IEA based on CAV1 (Hsa)
- ccl20a.3 (C-C motif chemokine ligand 20a, duplicate 3): marker via orthology, IEA based on CCL20 (Hsa)
- ccl20a.4 (C-C motif chemokine ligand 20a, duplicate 4): marker via orthology, IEA based on CCL20 (Hsa)
- ccl20b (C-C motif chemokine ligand 20b): marker via orthology, IEA based on CCL20 (Hsa)
- ccl20l (C-C motif chemokine ligand 20-like): marker via orthology, IEA based on CCL20 (Hsa)
- ccr11.1 (chemokine (C-C motif) receptor 11.1): marker via orthology, IEA based on CCR2 (Hsa), CCR5 (Hsa)
- ccr2 (C-C motif chemokine receptor 2): marker via orthology, IEA based on CCR2 (Hsa), CCR5 (Hsa) | implicated via orthology, IEA based on CX3CR1 (Hsa)
- ccr6a (C-C motif chemokine receptor 6a): marker via orthology, IEA based on CCR6 (Hsa)
- ccr6b (C-C motif chemokine receptor 6b): marker via orthology, IEA based on CCR6 (Hsa)
- cd28 (CD28 molecule): implicated via orthology, IEA based on CTLA4 (Hsa)
- cd40 (CD40 molecule, TNF receptor superfamily member 5): implicated via orthology, IEA based on CD40 (Hsa)
- cdkn1a (cyclin dependent kinase inhibitor 1A): marker via orthology, IEA based on CDKN1A (Hsa)
- cfb (complement factor B): implicated via orthology, IEA based on CFB (Hsa)
- cfbl (complement factor b, like): implicated via orthology, IEA based on CFB (Hsa)
- cfh (complement factor H): marker via orthology, IEA based on CFH (Hsa)
- cfhl1 (complement factor H like 1): marker via orthology, IEA based on CFH (Hsa)
- cfhl2 (complement factor H like 2): marker via orthology, IEA based on CFH (Hsa)
- cfi (complement factor I): marker via orthology, IEA based on CFI (Hsa)
- clu (clusterin): marker via orthology, IEA based on CLU (Hsa)
- comta (catechol-O-methyltransferase a): implicated via orthology, IEA based on COMT (Hsa)
- comtb (catechol-O-methyltransferase b): implicated via orthology, IEA based on COMT (Hsa)
- crp3 (C-reactive protein 3): marker via orthology, IEA based on CRP (Hsa)
- crp4 (C-reactive protein 4): marker via orthology, IEA based on CRP (Hsa)
- crp5 (c-reactive protein, pentraxin-related 5): marker via orthology, IEA based on CRP (Hsa)
- crp6 (C-reactive protein 6): marker via orthology, IEA based on CRP (Hsa)
- crp7 (C-reactive protein 7): marker via orthology, IEA based on CRP (Hsa)
- cyp1a (cytochrome P450, family 1, subfamily A): implicated via orthology, IEA based on CYP1A1 (Hsa)
- dusp1 (dual specificity phosphatase 1): marker via orthology, IEA based on DUSP1 (Hsa)
- elna (elastin a): marker via orthology, IEA based on ELN (Hsa)
- elnb (elastin b): marker via orthology, IEA based on ELN (Hsa)
- epas1a (endothelial PAS domain protein 1a): marker via orthology, IEA based on EPAS1 (Hsa)
- epas1b (endothelial PAS domain protein 1b): marker via orthology, IEA based on EPAS1 (Hsa)
- fabp4a (fatty acid binding protein 4a): marker via orthology, IEA based on FABP5 (Hsa)
- fabp4b (fatty acid binding protein 4b): marker via orthology, IEA based on FABP5 (Hsa)
- flt1 (fms related receptor tyrosine kinase 1): marker via orthology, IEA based on FLT1 (Hsa)
- gba1 (glucosylceramidase beta 1): marker via orthology, IEA based on GBA1 (Hsa)
- gstk1 (glutathione S-transferase kappa 1): marker via orthology, IEA based on GSTK1 (Hsa)
- gstk2 (glutathione S-transferase kappa 2): marker via orthology, IEA based on GSTK1 (Hsa)
- gstk4 (glutathione S-transferase kappa 4): marker via orthology, IEA based on GSTK1 (Hsa)
- gstm.1 (glutathione S-transferase mu, tandem duplicate 1): marker via orthology, IEA based on GSTM1 (Hsa)
- gstm.2 (glutathione S-transferase mu tandem duplicate 2): marker via orthology, IEA based on GSTM1 (Hsa)
- gstp1.1 (glutathione S-transferase pi 1.1): marker via orthology, IEA based on GSTP1 (Hsa)
- gstp1.2 (glutathione S-transferase pi 1.2): marker via orthology, IEA based on GSTP1 (Hsa)
- gstt1a (glutathione S-transferase theta 1a): marker via orthology, IEA based on GSTT1 (Hsa)
- gstt1b (glutathione S-transferase theta 1b): marker via orthology, IEA based on GSTT1 (Hsa)
- hbl1 (hexose-binding lectin 1): implicated via orthology, IEA based on MBL2 (Hsa)
- hbl2 (hexose-binding lectin 2): implicated via orthology, IEA based on MBL2 (Hsa)
- hbl4 (hexose-binding lectin 4): implicated via orthology, IEA based on MBL2 (Hsa)
- hif1aa (hypoxia inducible factor 1 subunit alpha a): marker via orthology, IEA based on HIF1A (Hsa)
- hif1ab (hypoxia inducible factor 1 subunit alpha b): marker via orthology, IEA based on HIF1A (Hsa)
- icam3 (intercellular adhesion molecule 3): implicated via orthology, IEA based on ICAM1 (Hsa) | marker via orthology, IEA based on ICAM1 (Hsa)
- igf1 (insulin like growth factor 1): marker via orthology, IEA based on IGF1 (Hsa)
- il10 (interleukin 10): implicated via orthology, IEA based on IL10 (Hsa)
- il13 (interleukin 13): implicated via orthology, IEA based on IL13 (Hsa)
- il13ra1 (interleukin 13 receptor subunit alpha 1): marker via orthology, IEA based on IL13RA1 (Hsa)
- il17a/f1 (interleukin 17a/f1): implicated via orthology, IEA based on IL17A (Hsa)
- il17a/f3 (interleukin 17a/f3): implicated via orthology, IEA based on IL17A (Hsa)
- il20 (interleukin 20): implicated via orthology, IEA based on IL20 (Hsa)
- il23r (interleukin 23 receptor): implicated via orthology, IEA based on IL23R (Hsa)
- il4 (interleukin 4): marker via orthology, IEA based on IL4 (Hsa)
- irak1 (interleukin 1 receptor associated kinase 1): marker via orthology, IEA based on IRAK1 (Hsa)
- itgb1a (integrin subunit beta 1a): implicated via orthology, IEA based on ITGB1 (Hsa)
- itgb1b (integrin subunit beta 1b): implicated via orthology, IEA based on ITGB1 (Hsa)
- itgb2 (integrin subunit beta 2): implicated via orthology, IEA based on Itgb2 (Mmu)
- kdr (kinase insert domain receptor (a type III receptor tyrosine kinase)): marker via orthology, IEA based on KDR (Hsa)
- lta (lymphotoxin alpha (TNF superfamily, member 1)): implicated via orthology, IEA based on LTA (Hsa)
- mbl2 (mannose binding lectin 2): implicated via orthology, IEA based on MBL2 (Hsa)
- mhc2d8.45b1 (major histocompatibility complex class II d8.45b1): implicated via orthology, IEA based on HLA-DQB1 (Hsa)
- mhc2daa (major histocompatibility complex class II DAA gene): implicated via orthology, IEA based on HLA-DQA1 (Hsa)
- mhc2dab (major histocompatibility complex class II DAB gene): implicated via orthology, IEA based on HLA-DQB1 (Hsa)
- mhc2dbb (major histocompatibility complex class II DBB gene): implicated via orthology, IEA based on HLA-DQB1 (Hsa)
- mhc2dcb (major histocompatibility complex class II DCB gene): implicated via orthology, IEA based on HLA-DQB1 (Hsa)
- mhc2dga (major histocompatibility complex class II DGA gene): implicated via orthology, IEA based on HLA-DQA1 (Hsa)
- mhc2dgb (major histocompatibility complex class II DGB gene): implicated via orthology, IEA based on HLA-DQB1 (Hsa)
- mki67 (marker of proliferation Ki-67): marker via orthology, IEA based on MKI67 (Hsa)
- nampt1 (nicotinamide phosphoribosyltransferase 1): marker via orthology, IEA based on NAMPT (Hsa)
- nampt2 (nicotinamide phosphoribosyltransferase 2): marker via orthology, IEA based on NAMPT (Hsa)
- nampt3.1 (nicotinamide phosphoribosyltransferase 3, tandem duplicate 1): marker via orthology, IEA based on NAMPT (Hsa)
- nampt3.2 (nicotinamide phosphoribosyltransferase 3, tandem duplicate 2): marker via orthology, IEA based on NAMPT (Hsa)
- nampt4.1 (nicotinamide phosphoribosyltransferase 4, tandem duplicate 1): marker via orthology, IEA based on NAMPT (Hsa)
- pparda (peroxisome proliferator-activated receptor delta a): implicated via orthology, IEA based on PPARD (Hsa)
- ppardb (peroxisome proliferator-activated receptor delta b): implicated via orthology, IEA based on PPARD (Hsa)
- psmb9a (proteasome 20S subunit beta 9a): implicated via orthology, IEA based on PSMB9 (Hsa)
- psmb9b (proteasome 20S subunit beta 9b): implicated via orthology, IEA based on PSMB9 (Hsa)
- ptpn22 (protein tyrosine phosphatase non-receptor type 22): implicated via orthology, IEA based on PTPN22 (Hsa)
- rbp4 (retinol binding protein 4, plasma): marker via orthology, IEA based on RBP4 (Hsa)
- si:busm1-194e12.8 (si:busm1-194e12.8): implicated via orthology, IEA based on HLA-DQA1 (Hsa)
- si:dkey-40m6.14 (si:dkey-40m6.14): marker via orthology, IEA based on GSTK1 (Hsa)
- si:dkey-78a14.4 (si:dkey-78a14.4): implicated via orthology, IEA based on NAT2 (Hsa)
- si:dkey-78a14.5 (si:dkey-78a14.5): implicated via orthology, IEA based on NAT2 (Hsa)
- si:rp71-1f1.5 (si:rp71-1f1.5): implicated via orthology, IEA based on NAT2 (Hsa)
- sod2 (superoxide dismutase 2, mitochondrial): marker via orthology, IEA based on SOD2 (Hsa)
- spint1a (serine peptidase inhibitor, Kunitz type 1 a): implicated, TAS (hi2217Tg) PMID:32126244
- sptlc2a (serine palmitoyltransferase, long chain base subunit 2a): implicated via orthology, IEA based on Sptlc2 (Mmu)
- sptlc2b (serine palmitoyltransferase, long chain base subunit 2b): implicated via orthology, IEA based on Sptlc2 (Mmu)
- stat3 (signal transducer and activator of transcription 3 (acute-phase response factor)): implicated via orthology, IEA based on STAT3 (Hsa), Stat3 (Mmu)
- stat4 (signal transducer and activator of transcription 4): implicated via orthology, IEA based on STAT4 (Hsa)
- tap1 (transporter 1, ATP-binding cassette, sub-family B (MDR/TAP)): implicated via orthology, IEA based on TAP1 (Hsa)
- tap2a (transporter associated with antigen processing, subunit type a): implicated via orthology, IEA based on TAP2 (Hsa)
- tap2c (transporter associated with antigen processing, subunit type c): implicated via orthology, IEA based on TAP2 (Hsa)
- tap2t (transporter associated with antigen processing, subunit type t, teleost specific): implicated via orthology, IEA based on TAP2 (Hsa)
- tgfb1a (transforming growth factor, beta 1a): implicated via orthology, IEA based on TGFB1 (Hsa) | marker via orthology, IEA based on TGFB1 (Hsa)
- tgfb1b (transforming growth factor, beta 1b): marker via orthology, IEA based on TGFB1 (Hsa) | implicated via orthology, IEA based on TGFB1 (Hsa)
- tlr2 (toll-like receptor 2): marker via orthology, IEA based on TLR2 (Hsa)
- tlr4ba (toll-like receptor 4b, duplicate a): marker via orthology, IEA based on TLR4 (Hsa)
- tnfa (tumor necrosis factor a (TNF superfamily, member 2)): implicated via orthology, IEA based on LTA (Hsa), TNF (Hsa); IEA based on TNF (Hsa)
- tnfb (tumor necrosis factor b (TNF superfamily, member 2)): implicated via orthology, IEA based on TNF (Hsa); IEA based on LTA (Hsa), TNF (Hsa)
- tnfrsf1a (tumor necrosis factor receptor superfamily, member 1a): marker via orthology, IEA based on TNFRSF1A (Hsa)
- tnfrsf1b (tumor necrosis factor receptor superfamily, member 1B): implicated, TAS PMID:32126244
- ttc7a (tetratricopeptide repeat domain 7A): implicated via orthology, IEA based on Ttc7 (Mmu)
- vdra (vitamin D receptor a): implicated via orthology, IEA based on VDR (Hsa)
- vdrb (vitamin D receptor b): implicated via orthology, IEA based on VDR (Hsa)
- vegfaa (vascular endothelial growth factor Aa): implicated via orthology, IEA based on VEGFA (Hsa); IEA based on Vegfa (Mmu) | marker via orthology, IEA based on VEGFA (Hsa)
- vegfab (vascular endothelial growth factor Ab): implicated via orthology, IEA based on VEGFA (Hsa); IEA based on Vegfa (Mmu) | marker via orthology, IEA based on VEGFA (Hsa)
- zgc:101040 (zgc:101040): implicated via orthology, IEA based on NAT2 (Hsa)
- zgc:103601 (zgc:103601): implicated via orthology, IEA based on NAT2 (Hsa)
- zgc:123107 (zgc:123107): implicated via orthology, IEA based on HLA-DQA1 (Hsa)

Further genes annotated to more specific terms (18):
- ap1s3a (adaptor related protein complex 1 subunit sigma 3a)
- ap1s3b (adaptor related protein complex 1 subunit sigma 3b)
- card14 (caspase recruitment domain family, member 14)
- ccl35.1 (chemokine (C-C motif) ligand 35, duplicate 1)
- ccl35.2 (chemokine (C-C motif) ligand 35, duplicate 2)
- mhc1uba (major histocompatibility complex class I UBA)
- mhc1uma (major histocompatibility complex class I UMA)
- mhc1zba (major histocompatibility complex class I ZBA)
- mhc1zca (major histocompatibility complex class I ZCA)
- mhc1zda (major histocompatibility complex class I ZDA)
- mhc1zea (major histocompatibility complex class I ZEA)
- mhc1zfa (major histocompatibility complex class I ZFA)
- mhc1zja (major histocompatibility complex class I ZJA)
- mmp30 (matrix metallopeptidase 30)
- pecam1a (platelet and endothelial cell adhesion molecule 1a)
- pecam1b (platelet and endothelial cell adhesion molecule 1b)
- traf3ip2a (TRAF3 interacting protein 2a)
- traf3ip2b (TRAF3 interacting protein 2b)

Identifier: DOID:8893
Synonyms: palmoplantaris pustulosis; PALMOPLANTAR PUSTULOSIS; Psoriases; pustular psoriasis 2; pustular psoriasis of palms and soles; pustulosis of palms and soles
Parent terms: is a autoimmune disease of skin and connective tissue; is a primary immunodeficiency disease; is a Papulosquamous Skin Diseases
Child terms with annotated genes: psoriasis 2 (1); psoriasis 7 (1); psoriasis 15 (2); psoriasis 1 (8); psoriasis 13 (2); pustulosis of palm and sole (3); psoriatic arthritis (18)
